Phenotype: utilization of carbon source: decreased (polysorbate 80)
Species: Candida albicans SC5314
Database: Candida Genome Database phenotype annotations
Parent terms: is a utilization of carbon source: decreased

Genes whose perturbation gives this phenotype (1):
- VPS4 (AAA family ATPase): null, homozygous diploid, classical genetics, solid medium PMID:18814053
